# Toe-walking gait

Organism: Homo sapiens
Source: Enrichr library DisGeNET
Set type: genes associated with a disease
Resource: https://www.disgenet.org

Genes (9):
CYP2U1 INPP5K FBN1 BICD2 FKRP PNPLA8 KMT2B COASY GJB1
